Disease: Meier-Gorlin syndrome 2
Species: Mus musculus
Database: Alliance of Genome Resources disease annotations
Description: A Meier-Gorlin syndrome that has material basis in homozygous or compound heterozygous mutation in the ORC4 gene on chromosome 2q23.
Identifier: DOID:0080513
Synonyms: MGORS2; ORC4-related condition; ORC4-RELATED DISORDERS
Parent terms: is a autosomal recessive disease; is a Meier-Gorlin syndrome
Evidence codes: IEA electronic annotation

Associated genes (1):
- Orc4 (origin recognition complex, subunit 4): implicated via orthology, IEA based on ORC4 (Hsa), Orc4 (Dme)
